beta-ureidopropionase deficiency pathway
Homo sapiens, Rat Genome Database Pathway Ontology annotations

A rare, autosomal recessive inborn metabolic disease caused by alterations in pyrimidine metabolic pathway.

Identifier: PW:0001603
Parent terms: is a brain disease pathway; is a inborn error of metabolism pathway; is a movement disorder pathway
Evidence codes: EXP inferred from experiment

Genes annotated directly: EXP from SMPDB (24):
CANT1, TYMS, AK3, DUT, UPP2, UMPS, CMPK2, NT5C2, CAD, DHODH, RRM2, TK1, GDA, DPYS, UCKL1, ITPA, DPYD, DCTD, NME6, CDA, TYMP, CTPS1, UPB1, RRM2B
